Organism: Homo sapiens
Source: Harmonizome dataset DisGeNET Gene-Disease Associations
Set type: disease
Association: gene-disease associations curated from genetic association studies
Measurement: genetic association by data aggregation from genome-wide association and other genetic association studies

Genes (14):
AGL, LMNB1, PIK3R1, CIDEC, LMNB2, SREBF1, INSR, LEP, PPARG, ADIPOQ, PLIN1, AKT2, LMNA, AMPD1

Gene set: Partial Lipodystrophy
Link: https://www.disgenet.org/browser/0/1/0/C4316789
